Organism: Danio rerio
Source: Alliance of Genome Resources disease annotations
Evidence codes: IEA electronic annotation

Associated genes (3):
- krt5 (keratin 5): implicated via orthology, IEA based on KRT71 (Hsa), Krt71 (Mmu)
- krt8 (keratin 8): implicated via orthology, IEA based on KRT71 (Hsa), Krt71 (Mmu)
- zgc:158846 (zgc:158846): implicated via orthology, IEA based on KRT71 (Hsa)

Disease: hypotrichosis 13
A hypotrichosis that has material basis in a autosomal dominant mutation of the KRT71 gene on chromosome 12q13.13.
Identifier: DOID:0110710
Synonyms: HYPT13
Parent terms: is a autosomal dominant disease; is a hypotrichosis
